nhr-76 (Nuclear hormone receptor family member nhr-76)
Caenorhabditis elegans, TransmiR v3, ChIP-seq

Level 1: binding at a predicted promoter (1):
cel-mir-249
